Organism: Caenorhabditis elegans
Source: Alliance of Genome Resources curated wild-type expression

Genes expressed here (47):
- ceh-100 (Homeobox domain-containing protein): (L4 larva Ce, expression assay) PMID:32814896
- ceh-14 (LIM/homeobox protein ceh-14): (Nematoda Life Stage, in situ reporter) PMID:23608457; (Nematoda Life Stage, in situ reporter) PMID:33378642; 2 more
- ceh-18 (Homeobox protein ceh-18;POU domain protein): (L4 larva Ce, in situ reporter) PMID:32814896
- ceh-21 (Homeobox protein ceh-21): (L4 larva Ce, in situ reporter) PMID:32814896
- ceh-30 (Homeobox protein ceh-30): (L4 larva Ce, in situ reporter) PMID:32814896
- ceh-31 (Homeobox protein ceh-31): (L4 larva Ce, in situ reporter) PMID:32814896
- ceh-38 (Homeobox protein ceh-38;One cut domain family member): (L4 larva Ce, in situ reporter) PMID:32814896
- ceh-39 (Homeobox protein ceh-39): (L4 larva Ce, in situ reporter) PMID:32814896
- ceh-41 (Homeobox domain-containing protein): (L4 larva Ce, in situ reporter) PMID:32814896
- ceh-44 (Homeobox protein cut-like ceh-44): (L4 larva Ce, expression assay) PMID:32814896
- ceh-48 (One cut domain family member): (L4 larva Ce, in situ reporter) PMID:32814896
- ceh-58 (Homeobox domain-containing protein): (L4 larva Ce, expression assay) PMID:32814896
- ceh-74 (Homeobox domain-containing protein): (L4 larva Ce, in situ reporter) PMID:32814896
- ceh-82 (Homeobox domain-containing protein): (L4 larva Ce, in situ reporter) PMID:32814896
- ceh-88 (Homeobox domain-containing protein): (L4 larva Ce, in situ reporter) PMID:32814896
- ceh-89 (Homeodomain-only protein): (L4 larva Ce, expression assay) PMID:32814896
- che-7 (Innexin): (Nematoda Life Stage, in situ reporter) PMID:19621339
- crim-1 (Cysteine-rich motor neuron 1 protein;Cysteine-rich motor neuron 1 protein-like): (Nematoda Life Stage, in situ reporter) PMID:17869238
- dhc-3 (Dynein Heavy Chain): (Nematoda Life Stage, in situ reporter) PMID:21695221
- dkf-2 (Serine/threonine-protein kinase dkf-2): (Nematoda Life Stage, in situ reporter) PMID:19671928
- dop-3 (Dopamine receptor 3): (Nematoda Life Stage, in situ reporter) PMID:33378642
- eat-4 (Major facilitator superfamily (MFS) profile domain-containing protein;putative vesicular glutamate transporter eat-4): (Nematoda Life Stage, in situ reporter) PMID:33378642; (Nematoda Life Stage, in situ reporter) PMID:9870947; 1 more
- exc-7 (RRM domain-containing protein): (newly molted young adult hermaphrodite Ce, expression assay) PMID:32550450
- flp-10 (FMRF-Like Peptide): (Nematoda Life Stage, in situ reporter) PMID:15236235
- flp-12 (FMRF-Like Peptide): (Nematoda Life Stage, in situ reporter) PMID:15236235
- flp-20 (FMRF-Like Peptide): (Nematoda Life Stage, in situ reporter) PMID:15236235; (Nematoda Life Stage, in situ reporter) PMID:33378642
- gab-1 (Gamma-aminobutyric acid receptor subunit beta): (Nematoda Life Stage, in situ reporter) PMID:27740909
- hlh-14 (Helix-loop-helix protein 14): (Nematoda Life Stage, in situ reporter) PMID:21698137
- inx-13 (Innexin): (Nematoda Life Stage, in situ reporter) PMID:19621339
- inx-3 (Innexin-3): (Nematoda Life Stage, in situ reporter) PMID:19621339
- inx-8 (Innexin-8): (Nematoda Life Stage, in situ reporter) PMID:19621339
- inx-9 (Innexin): (Nematoda Life Stage, in situ reporter) PMID:19621339
- lad-2 (Ig-like domain-containing protein;Neuroglian): (Nematoda Life Stage, in situ reporter) PMID:33378642
- lgc-37 (Ligand-Gated ion Channel): (Nematoda Life Stage, in situ reporter) PMID:27740909
- lgc-57 (Glycine receptor subunit beta-type 4): (Nematoda Life Stage, in situ reporter); (Nematoda Life Stage, in situ reporter) PMID:33378642
- lin-41 (Protein lin-41): (Nematoda Life Stage, expression assay) PMID:35622497
- mec-12 (Detyrosinated tubulin alpha-3 chain): (Nematoda Life Stage, in situ reporter) PMID:9885292
- nhr-83 (pseudo): (Nematoda Life Stage, in situ reporter) PMID:10545240
- nob-1 (Homeobox protein nob-1): (L4 larva Ce, in situ reporter) PMID:32814896
- ntr-2 (Nematocin receptor 2): (Nematoda Life Stage, in situ reporter) PMID:23112335
- oig-1 (Immunoglobulin domain-containing protein oig-1): (Nematoda Life Stage, in situ reporter) PMID:33378642
- php-3 (Homeobox protein php-3): (L4 larva Ce, expression assay) PMID:32814896; (Nematoda Life Stage, expression assay) PMID:35226663
- pxf-1 (Rap guanine nucleotide exchange factor;Rap guanine nucleotide exchange factor 2): (Nematoda Life Stage, in situ reporter) PMID:15525675
- sre-4 (Serpentine Receptor, class E (Epsilon)): (Nematoda Life Stage, in situ reporter) PMID:29293491
- unc-86 (Transcription factor unc-86): (L4 larva Ce, expression assay) PMID:32814896; (Nematoda Life Stage, immunohistochemistry) PMID:2257628; 1 more
- unc-9 (Innexin;Innexin unc-9): (Nematoda Life Stage, in situ reporter) PMID:19621339
- zag-1 (Zinc finger E-box-binding homeobox protein zag-1): (Nematoda Life Stage, in situ reporter) PMID:30291162; (L4 larva Ce, in situ reporter) PMID:32814896

Structure: PVR
Neuron class of one asymmetric interneuron, projects along ventral cord to ring, sends process into tail spike.
Identifier: WBbt:0004072
Parent terms: is a interneuron; is a lumbar right ganglion neuron; is a ciliated neuron; is a nerve ring neuron
